# autosomal recessive nonsyndromic deafness 109

Organism: Rattus norvegicus
Source: Alliance of Genome Resources disease annotations
Evidence codes: IEA electronic annotation

An autosomal recessive nonsyndromic deafness characterized by bilateral congenital severe to profound sensorineural hearing loss and vestibular dysplasia without balance or movement issues that has material basis in homozygous or compound heterozygous mutation in the ESRP1 gene on chromosome 8q22.1.

Associated genes (1):
- Esrp1 (epithelial splicing regulatory protein 1): implicated via orthology, IEA based on ESRP1 (Hsa)

Identifier: DOID:0111639
Synonyms: autosomal recessive deafness-109; DFNB109; ESRP1-related condition; HEARING LOSS, AUTOSOMAL RECESSIVE 109
Parent terms: is a autosomal recessive nonsyndromic deafness
